GO term: positive regulation of T cell mediated immune response to tumor cell
Species: Xenopus tropicalis
Database: Gene Ontology annotations
Description: Any process that activates or increases the frequency, rate, or extent of a T cell mediated immune response to tumor cell.
Identifier: GO:0002842
Synonyms: positive regulation of T cell mediated immune response to tumour cell; positive regulation of T lymphocyte mediated immune response to tumor cell; positive regulation of T-cell mediated immune response to tumor cell; positive regulation of T-lymphocyte mediated immune response to tumor cell; up regulation of T cell mediated immune response to tumor cell; up-regulation of T cell mediated immune response to tumor cell
Parent terms: is a positive regulation of T cell mediated immunity; is a positive regulation of immune response to tumor cell; is a regulation of T cell mediated immune response to tumor cell
Regulates: positively regulates T cell mediated immune response to tumor cell
Aspect: biological process
Evidence codes: IBA biological aspect of ancestor

Genes annotated directly (1):
- fbxo38 (F-box protein 38): involved in, IBA
